familial isolated hypoparathyroidism 1
Mus musculus, Alliance of Genome Resources disease annotations

A familial isolated hypoparathyroidism that has material basis in heterozygous, homozygous, or compound heterozygous mutation in the parathyroid hormone PTH gene on chromosome 11p15.

Identifier: DOID:0061150
Synonyms: Familial Isolated Hypoparathyroidism 1; FIH1; PTH-RELATED DISORDERS
Parent terms: is a autosomal dominant disease; is a autosomal recessive disease; is a familial isolated hypoparathyroidism
Evidence codes: IEA electronic annotation

Associated genes (1):
- Pth (parathyroid hormone): implicated via orthology, IEA based on PTH (Hsa)
